microRNA set: stem cell division (GO:0017145)
Species: Mus musculus
Database: miEAA, GO Annotations indirect mature

microRNAs (36):
mmu-miR-122-5p mmu-miR-134-5p mmu-miR-136-5p mmu-miR-139-5p mmu-miR-149-5p mmu-miR-150-5p mmu-miR-155-5p mmu-miR-15a-5p mmu-miR-181a-5p mmu-miR-200a-3p mmu-miR-200b-3p mmu-miR-26a-5p mmu-miR-296-5p mmu-miR-297a-5p mmu-miR-301b-3p mmu-miR-3089-5p mmu-miR-324-3p mmu-miR-344d-3p mmu-miR-344e-3p mmu-miR-3475-3p mmu-miR-410-3p mmu-miR-425-5p mmu-miR-466a-3p mmu-miR-466b-3p mmu-miR-466c-3p
mmu-miR-466d-3p mmu-miR-466p-3p mmu-miR-470-5p mmu-miR-490-3p mmu-miR-493-3p mmu-miR-5114 mmu-miR-5133 mmu-miR-541-5p mmu-miR-546 mmu-miR-590-3p mmu-miR-7b-5p
